Organism: Mus musculus
Source: miEAA, TransmiR Transcription factors precursor

microRNAs (1):
mmu-mir-6998

microRNA set: Sox21
